Set: RPO31
Species: Saccharomyces cerevisiae
Database: YeastEnrichr library PPI Hubs BioGRID 2018
Set type: interaction partners of the named gene

Genes (62):
- HTA1 (histone H2A)
- SWI5 (DNA-binding transcription factor SWI5)
- NAB2 (mRNA-binding protein NAB2)
- BDP1 (transcription factor TFIIIB subunit BDP1)
- RSC8 (Rsc8p)
- MAF1 (RNA polymerase III-inhibiting protein MAF1)
- CSE4 (centromeric DNA-binding histone H3-like protein CSE4)
- HTB1 (histone H2B)
- DIS3 (exosome catalytic subunit DIS3)
- RPB9 (DNA-directed RNA polymerase II core subunit RPB9)
- SIR2 (NAD-dependent histone deacetylase SIR2)
- SSB2 (Hsp70 family ATPase SSB2)
- RPC17 (DNA-directed RNA polymerase III subunit RPC17)
- YGRCTY1-2
- DOA1 (Doa1p)
- BUD27 (prefoldin-like protein)
- RPC19 (DNA-directed RNA polymerase core subunit RPC19)
- RPC53 (DNA-directed RNA polymerase III subunit C53)
- PFK26 (6-phosphofructo-2-kinase)
- ISW1 (chromatin-remodeling ATPase ISW1)
- BRF1 (transcription factor TFIIIB subunit BRF1)
- RET1 (DNA-directed RNA polymerase III core subunit RET1)
- YTA7 (chromatin segregase YTA7)
- ADA2 (chromatin-binding transcription regulator ADA2)
- ABP1 (Abp1p)
- ULP2 (SUMO protease ULP2)
- RPC25 (DNA-directed RNA polymerase III subunit RPC25)
- TAF12 (Taf12p)
- LSM1 (Lsm1p)
- VAM6 (Vam6p)
- ASC1 (40S ribosomal protein RACK1 ASC1)
- STH1 (RSC chromatin remodeling complex ATPase subunit STH1)
- RPB5 (DNA-directed RNA polymerase core subunit RPB5)
- RPC11 (DNA-directed RNA polymerase III core subunit RPC11)
- POL30 (proliferating cell nuclear antigen)
- RPO26 (DNA-directed RNA polymerase core subunit RPO26)
- IWR1 (Iwr1p)
- SBP1 (Sbp1p)
- HHT1 (histone H3)
- DSN1 (MIND complex subunit DSN1)
- RPO31 (DNA-directed RNA polymerase III core subunit RPO31)
- HHF2 (histone H4)
- RPB10 (DNA-directed RNA polymerase core subunit RPB10)
- SSA4 (Hsp70 family chaperone SSA4)
- HHF1 (histone H4)
- RPC40 (DNA-directed RNA polymerase core subunit RPC40)
- BFR1 (Bfr1p)
- PUF3 (mRNA-binding protein PUF3)
- HTB2 (histone H2B)
- HTA2 (histone H2A)
- RPC37 (DNA-directed RNA polymerase III subunit C37)
- RPC82 (DNA-directed RNA polymerase III subunit C82)
- NPA3 (GTPase NPA3)
- RPB8 (DNA-directed RNA polymerase core subunit RPB8)
- SGF29 (Sgf29p)
- CMR1 (Cmr1p)
- NHP6B (high-mobility group nucleosome-binding protein)
- GIS2 (mRNA-binding translational activator GIS2)
- FBA1 (fructose-bisphosphate aldolase FBA1)
- HHT2 (histone H3)
- RPC31 (DNA-directed RNA polymerase III subunit C31)
- RPC34 (DNA-directed RNA polymerase III subunit C34)
